TCF21 26020271 ChIP-Seq HCASMC Human CoronaryArtery
Homo sapiens, Enrichr library ChEA 2022

Study: PMID:26020271
Set type: target genes near binding peaks of a transcription factor in ChIP experiments
Resource: https://maayanlab.cloud/chea3/

Genes (1129):
A4GALT, AAAS, AANAT, ABCA5, ABCA6, ABCA9, ABCB10, ABCB8, ABHD11, ABHD2, ACAA1, ACAD9, ACBD4, ACBD5, ACO1, ACOT7, ACOX3, ACSF2, ACTN1, ACVR1, ACVRL1, ADAMTS12, ADAMTS6, ADD3, ADGRD2,
ADGRF4, ADGRG1, ADGRG6, ADO, ADORA3, AEN, AFAP1L2, AFF4, AHCYL1, AIF1L, AKAP13, ALCAM, ALDH1L2, ALG5, AMER1, AMMECR1L, AMPD3, ANAPC10, ANAPC16, ANAPC2, ANGPTL2, ANGPTL4, ANKRD1, ANKRD12, ANKRD13A,
ANKRD13B, ANKRD52, ANPEP, ANXA5, ANXA7, AP1M1, AP3D1, AP4B1, AP5S1, APBA1, APBB3, APOL2, APP, AQP3, ARAP1, ARAP3, ARCN1, ARHGAP22, ARHGAP23, ARHGAP24, ARHGEF10L, ARHGEF6, ARID1A, ARL13B, ARL15,
ARL4A, ARNT, ARSG, ARSI, ASAP1, ASB5, ATF7IP, ATL2, ATP10D, ATP13A1, ATP6V0A1, ATP6V0D1, ATP6V1E2, ATPAF1, ATXN2L, B3GAT3, B3GNT9, B9D1, BAZ2A, BAZ2B, BBS12, BCL6, BCO1, BDKRB2, BEND6,
BEST1, BIN1, BIRC6, BLOC1S3, BMF, BNIP1, BNIP3L, BORCS6, BRCA2, BRD4, BTG1, C1QTNF1, C1QTNF9B, C3, CAAP1, CAB39L, CACNA1A, CALCRL, CALD1, CALR, CAMK2G, CAMSAP1, CAPN5, CAPN7, CAPRIN2,
CARD9, CARHSP1, CASP8, CASS4, CAST, CAVIN3, CBFA2T2, CBFA2T3, CBX5, CCDC102B, CCDC159, CCDC190, CCDC33, CCDC88B, CCDC90B, CCK, CCL11, CCNL1, CCNL2, CD274, CD34, CD59, CD63, CD82, CDC14A,
CDC40, CDIP1, CDK5RAP2, CDKN1A, CDKN2C, CELSR3, CEMIP, CEP162, CES4A, CETP, CFAP20, CFLAR, CHAC1, CHD3, CHD9, CHIC2, CHST11, CHSY1, CIAO2B, CIMAP1C, CINP, CLASP2, CLDN12, CLIC4, CLIP4,
CLSPN, CLTC, CLU, CMIP, CNDP2, CNKSR3, CNTLN, CNTRL, COL16A1, COL1A1, COL1A2, COL5A2, COL5A3, COL7A1, COLGALT1, COMMD1, COPS6, COPS7A, COPZ1, COQ8B, CORO7-PAM16, COX5A, COXFA4L2, CP, CPD,
CPEB4, CPNE8, CRACR2A, CREB3L1, CREB3L2, CREBL2, CRKL, CRTC2, CRY2, CSNK1A1, CSPP1, CSRP1, CTDSP1, CTNS, CUL3, CUL5, CYFIP1, CYP1A1, CYP1B1, CYTH1, DAAM1, DAB2, DBNL, DCAF13, DCAF5,
DCAF7, DCTN1, DENND2B, DEPP1, DERA, DGKD, DGKH, DHDDS, DHRS3, DHRS4L2, DIPK1A, DIXDC1, DKK2, DLC1, DMKN, DMTF1, DMXL1, DNAH6, DNAJB2, DNAJB4, DNAJC25, DNAJC28, DNM3, DOCK10, DOCK5,
DPP4, DSCAML1, DST, DTNA, DUSP1, DUSP10, DUSP14, DUSP6, DVL2, DVL3, DYNC2H1, DYNLRB1, DYRK2, DYRK4, EAF2, EARS2, EBAG9, ECM1, ECT2, EDEM2, EEF1A1, EFCAB13, EHD1, EIF2B4, EIF3B,
ELAC2, ELANE, ELF2, ELOF1, EMC1, EMC9, EMILIN1, EML2, EOGT, EPB41L3, EPS15L1, ERCC4, ERCC5, ERGIC1, ERI2, ERMARD, ERMN, ERN1, ERRFI1, ESRRA, ESYT1, ESYT2, ETF1, ETS1, ETV1,
ETV4, EXD2, EYA1, FAAP20, FADS3, FAHD2A, FAIM2, FAM107A, FAM120AOS, FAM131A, FAM20C, FAM216A, FAM219A, FAM50B, FAM76A, FAS, FAT1, FBLN5, FBXL12, FBXL17, FBXL19, FBXL7, FBXO10, FBXO42, FCRLB,
FERMT3, FGF1, FGFR1, FHL2, FIBIN, FIGN, FMNL1, FMO4, FN1, FNDC3B, FOSL2, FOXN2, FOXO3, FOXP1, FPR1, FUZ, FXYD2, GAB2, GABARAPL1, GABARAPL2, GAK, GALNS, GALNT15, GALT, GAN,
GAS7, GATA2, GATA6, GATB, GBE1, GBP2, GCA, GDPD4, GGCX, GLIS3, GLRX, GMFB, GNAL, GNE, GNG5, GNPNAT1, GNPTAB, GOLGA7, GOLPH3L, GPAM, GPBP1, GPR107, GPR39, GPR68, GPRC5A,
GPX4, GRAMD1A, GRAMD1B, GRN, GSK3A, GSKIP, GSN, GTF3C4, GXYLT2, GZF1, H2BC3, H2BC5, H4C4, HADH, HAS1, HBP1, HCFC2, HDAC6, HDAC7, HDDC3, HEATR5A, HECTD3, HEG1, HEPN1, HERC1,
HERC5, HES1, HIF1A, HIVEP1, HJURP, HMGCL, HMGN5, HMOX1, HNRNPA0, HNRNPH3, HNRNPLL, HRCT1, HSD11B1, HSF2BP, HSP90AB1, HSPA12A, HSPA2, HSPA4L, HSPB8, HTR1D, HTR5A, ICAM4, ICMT, IDH3G, IFFO1,
IFT57, IGBP1, IGF1, IGF2BP2, IGF2R, IL17RC, IL1R1, IL21R, IL24, IL32, IL4R, IL6, INKA1, INTS9, IQCH, IQCN, IQGAP2, IQSEC2, IRF2BP2, IRF2BPL, ISG20, ISOC1, IST1, ITGA11, ITGB5,
JUP, KANK2, KAZN, KBTBD3, KCNE1, KCNJ2, KCTD7, KCTD8, KHDRBS3, KIAA2012, KIZ, KLF4, KLF6, KLF9, KLHDC4, KLHDC9, KLHL21, KLHL41, KMT5C, KRTAP1-5, KSR1, LAPTM4B, LBX2, LDLR, LGALS1,
LIG3, LIG4, LIMA1, LIMK2, LIPE, LMLN, LMNA, LOXL1, LOXL4, LRP11, LRRC2, LRRC3C, LRRC74B, LRRC8B, LRRN4CL, LRTM2, LSS, LTA4H, LTBP1, LY96, LZTS2, M1AP, MAFA, MAFK, MAGED2,
MALT1, MAN2A2, MAP1LC3C, MAP2K1, MAP3K7CL, MAP3K8, MAPK10, MAPK1IP1L, MAST2, MAU2, MB21D2, MBD3, MBNL1, MBNL2, MCC, MCCC2, MCM3, MDM2, MED13, MED15, MED26, MED4, MEDAG, MEF2B, MESD,
MESP1, METRNL, METTL1, MFAP1, MFAP2, MFAP4, MGAT1, MIA3, MICAL2, MICALL1, MICU1, MID1, MIS18A, MMP19, MMP2, MOB4, MOV10L1, MPG, MPHOSPH10, MRC2, MRGPRF, MRPL34, MRPL4, MRPL58, MRRF,
MSN, MT1A, MT1M, MTFP1, MTHFR, MTMR7, MXRA8, MYADM, MYO10, MYO1C, MYO5A, MYO5B, NAA60, NAALADL1, NAALADL2, NABP1, NADK2, NAGK, NARF, NAV1, NBEAL1, NCAPG2, NCEH1, NCOA2, NCOA7,
NCOR2, NDRG1, NDRG2, NDST1, NDUFA5, NDUFB7, NDUFV1, NEDD4, NEU2, NEXN, NFATC4, NFE2L2, NFKB1, NFKB2, NFKBIE, NFX1, NIBAN2, NIBAN3, NID2, NINJ1, NKIRAS1, NKX3-2, NMD3, NME7, NME9,
NMNAT2, NNMT, NOCT, NOL3, NOL7, NPC1, NR4A1, NR4A3, NRBF2, NRBP1, NRL, NRP2, NTRK1, NUDT15, NUMBL, NUP210L, NUP88, NXT1, OARD1, OCIAD1, ODC1, OGDH, OGG1, OLFML1, OLFML3,
OMD, OS9, OSGIN1, OST4, P4HB, PALB2, PAMR1, PAPLN, PAPOLA, PARP14, PARP16, PARP4, PARP9, PARVA, PBXIP1, PC, PCID2, PCNX1, PCNX4, PDCD1, PDCD11, PDE10A, PDE4DIP, PDE8A, PDGFRA,
PDHB, PDIA5, PDXK, PHF8, PHKA1, PHLDA1, PHLDB1, PHLPP1, PHOSPHO2-KLHL23, PIGT, PIGX, PITX3, PIWIL2, PKN2, PLA2R1, PLAGL1, PLAU, PLD1, PLEC, PLEKHO1, PLK3, PLPP4, PLPP7, PLRG1, PLXNA2,
PLXNC1, POLA2, POLR1E, POLR2K, POLR3B, POP4, POR, POT1, PPIL6, PPL, PPM1F, PPM1K, PPM1L, PPP1CA, PPP1R37, PPP1R3C, PPP2R1B, PPP2R5B, PPP6R1, PPP6R2, PRADC1, PRDM10, PRDM2, PRG2, PRKAG2,
PRKAG3, PRKCD, PRMT2, PRMT9, PROSER3, PRPF40B, PRR14, PSME4, PTBP1, PTGES2, PTGIS, PTGR1, PTGS1, PTGS2, PTK2, PTK6, PTK7, PTMA, PTPN14, PTPN21, PTPN23, PTPRG, PTPRH, PTPRK, PWWP2B,
PXDN, PYROXD2, RAB10, RAB18, RAB32, RAB37, RAB3GAP2, RAB5B, RAB6A, RABAC1, RABL3, RAD9A, RAET1E, RANBP3, RAP2A, RAP2B, RAPGEF4, RARA, RASGRP3, RASL12, RASSF3, RBFOX2, RBM3, RBM6, RBPJ,
RCAN1, RCC2, REPIN1, RER1, RFESD, RFX1, RGS2, RHOBTB3, RHOD, RMDN3, RNF11, RNF121, RNF146, RNF216, ROBO4, RPGRIP1L, RPIA, RPL18A, RPL24, RPL35, RPL37A, RPS19, RPS6KA2, RRAD, RSU1,
RTL9, RTN4, RUFY3, RUNX1, RUNX1T1, RUSC2, RWDD2A, RXRA, S100A10, S100A16, S100A2, SACS, SAMTOR, SAT2, SBF2, SCAF11, SCARA5, SCGB1C1, SCN8A, SCYL3, SDCBP2, SEC16B, SEC22B, SEC23IP, SEC24D,
SEC61B, SECTM1, SEH1L, SELENOK, SEMA3B, SEMA3D, SEPHS1, SEPTIN11, SEPTIN9, SERINC3, SERPINB1, SERPINB8, SERPINI1, SERTAD2, SERTAD3, SERTAD4, SETX, SGPP1, SGTA, SH2D6, SH2D7, SH3GLB1, SH3PXD2A, SH3TC1, SHC1,
SHC3, SHCBP1, SIGLEC15, SIK3, SIRT4, SIX5, SKA1, SKI, SLAMF9, SLC16A2, SLC17A7, SLC19A2, SLC22A15, SLC25A19, SLC25A22, SLC25A25, SLC26A6, SLC29A1, SLC2A11, SLC2A13, SLC2A14, SLC35E4, SLC36A1, SLC38A12, SLC39A13,
SLC43A2, SLC43A3, SLC45A3, SLC46A3, SLC4A2, SLC4A4, SLC50A1, SLC51B, SLC66A3, SLC67A1, SLC7A2, SLC7A8, SLC8A1, SLF2, SLFN12, SLFNL1, SMAD3, SMAD4, SMAD6, SMAP1, SMARCD1, SMARCD2, SMG6, SMIM14, SMIM29,
SMIM5, SMPD1, SMYD5, SNAI2, SNAP23, SNRPA, SNUPN, SNX14, SNX33, SNX5, SORBS1, SPAG7, SPARCL1, SPART, SPATC1L, SPDYC, SPIN2A, SPON2, SPRED2, SQLE, SRF, SRGAP1, SRP54, SRPX, SRSF4,
SSC5D, SSH1, SSH2, SSR3, SSX2IP, STAM, STAT4, STK36, STK40, STMN1, STRA6, STS, STX11, SUMO2, SUN1, SUPT5H, SVEP1, SVIP, SVOP, SYCE2, SYNC, SYNE1, SYNE2, SYNRG, SYTL2,
TACC1, TACC2, TAF13, TAF1B, TAGLN2, TANC1, TARBP2, TATDN2, TBC1D1, TBC1D10B, TBC1D17, TBCC, TBCD, TBCEL, TCAIM, TCEA3, TCP11L1, TEAD3, TEF, TEP1, TEX2, TFAP4, TGFB3, TGFBR2, THAP1,
THBD, THBS1, THRAP3, TIMM9, TIPE3, TLCD1, TLCD4-RWDD3, TLE3, TLE4, TLE6, TM4SF4, TM9SF2, TMED5, TMEM120B, TMEM143, TMEM184A, TMEM190, TMEM198, TMEM239, TMEM25, TMEM268, TMEM41B, TMEM45A, TMEM51, TMEM71,
TMEM92, TMOD3, TMX4, TNFAIP6, TNFRSF1A, TNFSF4, TNNI3, TNNT2, TNNT3, TNS1, TOGARAM1, TOR1AIP1, TP53RK, TPCN1, TPM3, TPM4, TPRA1, TPRG1L, TPRKB, TRA2B, TRAF2, TRAF4, TRAF5, TREX1, TRIB1,
TRIM37, TRIM47, TRIM62, TRIM69, TRIP4, TRMT10A, TRMT44, TRMT61A, TRNAU1AP, TRPV3, TSEN34, TSKU, TSLIG3A, TSLP, TSPAN9, TTC9, TUBAL3, TUBB2A, TUBB6, TUFT1, TUSC2, TWF2, TXLNB, TXNDC9, UACA,
UBALD2, UBE2D3, UBP1, UBQLN1, UCHL3, UCHL5, UFD1, UFM1, UFSP2, UGGT1, UGP2, UIMC1, UMAD1, UPP1, UQCC1, USP3, USP5, USP9X, UTP14A, VAMP2, VAPA, VASN, VAT1, VAX2, VCP,
VDAC2, VEGFA, VEZF1, VEZT, VGLL4, VPS13C, VPS37A, VRK2, VWA5A, VWCE, WBP1L, WBP4, WDR1, WDR3, WDR81, WDTC1, WIPI1, WIZ, WRNIP1, WWP2, XPNPEP2, XRCC2, XRCC5, YAF2, YARS2,
YBX2, YPEL3, YPEL5, YRDC, YWHAG, ZBTB1, ZBTB10, ZBTB18, ZBTB20, ZBTB35, ZC2HC1C, ZCCHC10, ZDHHC17, ZDHHC24, ZFP3, ZFP82, ZFR, ZKSCAN5, ZMIZ1, ZMYM2, ZNF106, ZNF133, ZNF20, ZNF22, ZNF221,
ZNF23, ZNF235, ZNF396, ZNF423, ZNF432, ZNF446, ZNF449, ZNF451, ZNF491, ZNF510, ZNF513, ZNF579, ZNF583, ZNF598, ZNF638, ZNF668, ZNF682, ZNF687, ZNF696, ZNF775, ZNF787, ZP3, ZRANB3, ZSCAN21, ZSCAN23,
ZSCAN29, ZSCAN30, ZSCAN31, ZSCAN5A
